GO term: condensed chromosome, centromeric region
Species: Drosophila melanogaster
Database: Gene Ontology annotations
Description: The region of a condensed chromosome that includes the centromere and associated proteins, including the kinetochore. In monocentric chromosomes, this region corresponds to a single area of the chromosome, whereas in holocentric chromosomes, it is evenly distributed along the chromosome.
Identifier: GO:0000779
Synonyms: condensed chromosome, centric region
Parent terms: is a chromosome, centromeric region; part of condensed chromosome
Child terms with annotated genes: kinetochore (50)
Aspect: cellular component
Evidence codes: IBA biological aspect of ancestor; IDA direct assay; IEA electronic annotation

Genes annotated directly (12):
- aurB (aurora B): located in, IDA PMID:17046997
- Cap-D2 (CAP-D2 condensin subunit): colocalizes with, IDA PMID:15923665
- Cap-D3 (Chromosome associated protein D3): is active in, IBA | located in, IEA
- Cenp-C (Centromeric protein-C): located in, IDA PMID:17222555
- cid (centromere identifier): located in, IDA PMID:17222555
- lwr (lesswright): located in, IDA PMID:19529778
- mei-S332 (meiotic from via Salaria 332): located in, IDA PMID:17046997; IDA PMID:7585942; IEA
- ord (orientation disruptor): located in, IDA (existence overlaps meiotic metaphase I; existence overlaps meiotic prometaphase I) PMID:14669021
- SA1 (Stromalin 1): located in, IDA PMID:15325074
- ssep: is active in, IDA (exists during meiotic anaphase II) PMID:41100682
- Su(var)205 (Suppressor of variegation 205): located in, IDA PMID:16675949
- Sumo (Small ubiquitin like modifier): located in, IDA PMID:19529778

Shown not to apply (1):
- Sce (Sex combs extra): located in, IDA PMID:14669021

Further genes annotated to more specific terms (45):
aurA, aust, borr, Bub1, Bub3, BubR1, cal1, CG10053, CG42399, chb, CLIP-190, cmet, DCTN1-p150, Det, Dhc64C, Dred, fzy, His3.3A, His3.3B, Incenp, Kebab, Klp67A, Kmn1, Kmn2, Lis-1,
Mad1, mad2, Mis12, Mps1, msps, Ndc80, Nnf1a, Nnf1b, nsl1, nudE, Nuf2, polo, rod, Sgt1, Spc105R, Spc25, Spindly, yem, Zw10, Zwilch
